Kinase: STK25 (serine/threonine kinase 25)
Organism: Homo sapiens
Source: KEA3, prePPI library
Content: binding partners predicted by PrePPI

Interacting proteins (1051):
AAAS, AAK1, AASDHPPT, ABI2, ABL1, ABL2, ACACA, ACAD11, ACAP3, ACBD6, ACTN2, ACVR1, ACVR1B, ACVR1C, ACVR2A, ACVR2B, ACVRL1, ADCK1, ADCK2, ADNP2, AGAP1, AGAP3, AGAP5, AGAP7P, AIMP2,
AKT1, AKT2, AKT3, ALS2, ALX1, ALX3, ALX4, AMHR2, ANAPC2, ANAPC4, ANKEF1, ANKMY1, ANKRD16, ANKRD17, ANKRD37, ANKRD39, ANKRD52, ANKS6, ANKZF1, APOA1, APOA4, APP, APTX, ARAF, ARFIP1,
ARHGAP10, ARHGAP17, ARHGEF38, ARL13B, ARV1, ARX, ASAP1, ASB1, ASB6, ASB8, ASF1A, ATG16L1, ATM, ATP5PO, ATRN, AUP1, AURKA, AURKB, AURKC, AXL, BAG3, BAP1, BARX1, BARX2, BBS2,
BCKDK, BCL2L1, BCR, BLK, BMPR1A, BMPR1B, BMPR2, BRAF, BRD3, BRD4, BRSK2, BTG1, BTK, BUB1, BUB1B, CAB39, CAB39L, CABLES2, CALML3, CAMK1, CAMK1D, CAMK1G, CAMK2A, CAMK2B, CAMK2D,
CAMK2G, CAMKK1, CAMKK2, CAMKV, CAMTA1, CAMTA2, CAPN1, CASK, CASKIN2, CASP6, CCDC87, CCM2, CCNA2, CCNB1, CCND1, CCND2, CCND3, CCNDBP1, CCNE1, CCNE2, CCNT1, CCNT2, CCNY, CCNYL1, CD74,
CDC23, CDC37, CDC42BPA, CDC42BPB, CDC42BPG, CDK1, CDK10, CDK11A, CDK11B, CDK12, CDK13, CDK14, CDK15, CDK16, CDK17, CDK18, CDK2, CDK20, CDK3, CDK4, CDK5, CDK5R1, CDK5R2, CDK7, CDK8,
CDK9, CDKL1, CDKL2, CDKL3, CDKL4, CDKL5, CDKN2A, CDKN2B, CDKN2C, CDKN2D, CDX1, CDX2, CELSR1, CENPBD1P, CEP70, CHEK1, CHERP, CHMP1A, CHMP7, CHRNA7, CHUK, CIC, CILK1, CIT, CLIP3,
CLK1, CLK2, CLK3, CLK4, CLUH, CNPPD1, COBL, COG7, COPA, COQ8A, CORO1C, CORO7, COX4I1, CREB3L1, CREBBP, CRNKL1, CRX, CSE1L, CSK, CSNK1A1, CSNK1A1L, CSNK1D, CSNK1E, CSNK1G1, CSNK1G2,
CSNK1G3, CSNK2A1, CSNK2A2, CSNK2A3, CTTNBP2, CTTNBP2NL, CUL3, CUL4A, CUL4B, CUL5, CUTC, CYGB, DAPK1, DAPK2, DAPK3, DAXX, DBNL, DBX1, DBX2, DCAF10, DCAF13, DCAF4, DCAF7, DCLK1, DCLK2,
DCLK3, DDR1, DDR2, DEDD, DEDD2, DEK, DEPDC1B, DGKK, DGKZ, DIPK1B, DLX1, DLX2, DLX3, DLX4, DLX5, DLX6, DMPK, DNAJA3, DNAJC28, DPH7, DPRX, DR1, DRGX, DTL, DUOX1,
DUSP13B, DUSP23, DUX1, DUXA, DYNC1H1, DYNC1I2, DYNLL1, DYRK1A, DYRK1B, DYRK2, DYRK3, DYRK4, EDC4, EGFR, EHMT2, EIF2AK1, EIF2AK3, EIF2AK4, EIF2B4, EIF3B, EIF4A3, EIPR1, EMC2, EML5, EMX1,
EP300, EPHA1, EPHA10, EPHA2, EPHA3, EPHA4, EPHA5, EPHA7, EPHA8, EPHB1, EPHB2, EPHB3, EPHB4, EPHB6, ERBB2, ERBB3, ERBB4, ERCC8, ERN1, ERN2, ESX1, ETV5, EVA1C, FBXW11, FBXW4,
FBXW5, FEM1A, FER, FES, FGFR1, FGFR1OP2, FGFR2, FGFR3, FGFR4, FGR, FKBP4, FLT4, FYN, FZR1, GAK, GBX2, GGA2, GGA3, GIT2, GNA11, GNA12, GNA13, GNA14, GNA15, GNAI2,
GNAI3, GNAO1, GNAQ, GNAS, GNAT1, GNB1, GNB1L, GNB2, GNB3, GNB4, GOLGA2, GORASP1, GPS1, GRB2, GRK1, GRK2, GRK3, GRK4, GRK5, GRK6, GRK7, GSK3A, GSK3B, GTF3C2, GUCY2D,
H2BC10, H2BC12, H2BC12L, H2BC13, H2BC14, H2BC15, H2BC17, H2BC18, H2BC5, H2BC9, HAND2, HASPIN, HBS1L, HDAC1, HDAC6, HDX, HECTD1, HESX1, HGS, HHEX, HIP1R, HIPK2, HIPK3, HIPK4, HIRA,
HMG20A, HMG20B, HMGB1, HMGB1P1, HMGB2, HMGB3, HMGXB4, HMX1, HMX2, HMX3, HNF1A, HNRNPA1, HNRNPA2B1, HNRNPU, HOMEZ, HOXA1, HOXA13, HOXA6, HOXA9, HOXB1, HOXB13, HOXB2, HOXB5, HOXB6, HOXB7,
HOXB8, HOXB9, HOXC10, HOXC11, HOXC4, HOXC5, HOXC6, HOXC8, HOXC9, HOXD1, HOXD13, HOXD3, HOXD4, HOXD8, HSF1, HSP90AA1, HSP90AB1, HSPA4, HSPA8, IGF1R, IHO1, IKBKB, IKBKE, IKBKG, ILK,
INPPL1, INSR, IPCEF1, IRAK1, IRAK2, IRAK3, IRAK4, IRS1, IRS2, IRX1, IRX2, IRX3, IRX4, IRX5, IRX6, ISL1, ISL2, ISX, ITK, JAK1, JAK2, JAK3, JUN, KALRN, KATNB1,
KIF20A, KIT, KLC1, KLC2, KLC4, KLF2, KRIT1, KSR1, KSR2, LATS1, LATS2, LCK, LHX1, LHX3, LHX4, LHX5, LHX6, LHX8, LIG4, LIMK1, LIMK2, LMTK1, LMTK2, LRRK1, LRRK2,
LTB4R, LYN, MADD, MAFG, MAK, MAP2K1, MAP2K2, MAP2K3, MAP2K4, MAP2K5, MAP2K6, MAP2K7, MAP3K1, MAP3K10, MAP3K11, MAP3K12, MAP3K13, MAP3K14, MAP3K19, MAP3K2, MAP3K20, MAP3K21, MAP3K3, MAP3K4, MAP3K5,
MAP3K6, MAP3K7, MAP3K8, MAP3K9, MAP4K1, MAP4K2, MAP4K3, MAP4K4, MAP4K5, MAPK1, MAPK10, MAPK11, MAPK12, MAPK13, MAPK14, MAPK3, MAPK4, MAPK6, MAPK7, MAPK8, MAPK8IP1, MAPK9, MAPKAPK2, MAPKAPK3, MAPKAPK5,
MAPKBP1, MAPRE1, MARK1, MARK2, MARK3, MARK4, MARVELD2, MAST1, MAST2, MAST3, MAST4, MASTL, MATK, MEIS1, MEIS2, MEIS3P2, MELK, MEOX2, MIB2, MIDEAS, MINK1, MIXL1, MKNK1, MKNK2, MKX,
MLX, MMP14, MMS19, MOB4, MOK, MOS, MRPS15, MSX1, MSX2, MTMR6, MTPAP, MTPN, MXD3, MYH11, MYH7, MYLK, MYLK2, MYLK3, MYLK4, NBAS, NCKIPSD, NDUFS2, NDUFV1, NEDD1, NEDD4,
NEIL1, NEK1, NEK11, NEK2, NEK3, NEK4, NEK5, NEK6, NEK7, NEK9, NFE2L2, NFKB1, NIM1K, NKIRAS2, NKX2-2, NKX2-3, NKX2-5, NKX2-8, NKX3-1, NKX6-1, NKX6-2, NKX6-3, NLK, NOSTRIN, NOTCH1,
NPR1, NPTXR, NRBP1, NRBP2, NRL, NTRK2, NTRK3, NUAK1, NUAK2, NUDT12, NUMA1, NUP43, OR10Q1, OTP, OTX1, OTX2, OXR1, OXSR1, P4HA2, PACSIN3, PAK1, PAK2, PAK3, PAK4, PAK5,
PAK6, PAN2, PASK, PAX3, PAX4, PAX7, PBRM1, PBX1, PBX3, PCF11, PDCD10, PDGFRA, PDGFRB, PDIK1L, PDLIM1, PDPK1, PDPK2P, PDX1, PEAK1, PEBP1, PGCKA1, PHACTR3, PHIP, PHKG1, PHKG2,
PIK3R2, PIK3R3, PIK3R4, PIM1, PIM2, PIM3, PINK1, PITX1, PITX2, PITX3, PKM, PKMYT1, PKN1, PKN2, PKN3, PKNOX1, PLA2G4A, PLCG1, PLD2, PLEKHA1, PLK1, PLK2, PLK3, PLK4, PLK5,
PML, PMS1, PNCK, PNKP, PNPLA6, POC1A, POLR3H, POMK, POTEF, POU1F1, POU2F2, PPP1CA, PPP1CB, PPP1R12A, PPP1R12C, PPP1R16A, PPP1R2, PPP1R2B, PPP2CA, PPP2CB, PPP2R1A, PPP2R1B, PPP2R2D, PPP5C, PPWD1,
PRAG1, PRC1, PRDX2, PREB, PRKAA1, PRKAA2, PRKAB1, PRKACA, PRKACB, PRKACG, PRKAG1, PRKAR1B, PRKAR2A, PRKAR2B, PRKCA, PRKCB, PRKCD, PRKCE, PRKCG, PRKCH, PRKCI, PRKCQ, PRKCZ, PRKD1, PRKD2,
PRKD3, PRKG1, PRKG2, PRKX, PRNP, PRP4K, PRPF19, PRPF40A, PRPF6, PRRX1, PSAP, PSEN1, PSKH1, PSKH2, PSMB6, PSMC4, PSMD1, PSMD3, PSMD4, PTK2, PTK2B, PTK6, PTPMT1, PTPN2, PTPRK,
PTPRN, PXDN, PXK, PXN, RAB11B, RAB8A, RABL6, RAC2, RAF1, RAX2, RBBP7, RBM10, RELA, REPS1, RET, RHOA, RHOC, RHOF, RHOT2, RIOK1, RIOK2, RIOK3, RIPK1, RIPK2, RIPK3,
RND1, RND2, RNF126, ROCK1, ROCK2, ROR1, ROR2, RPL12, RPRD2, RPS17, RPS4X, RPS6KA1, RPS6KA2, RPS6KA3, RPS6KA4, RPS6KA5, RPS6KA6, RPS6KB1, RPS6KB2, RPS6KC1, RPS6KL1, RRP9, RSKR, RYK, SACS,
SATB1, SATB2, SBK1, SBK2, SCYL1, SCYL2, SCYL3, SDHC, SEBOX, SEC13, SEC61G, SF3A1, SFN, SGK2, SGK3, SGPP2, SGTA, SH2D2A, SH2D3A, SH3BP4, SH3GLB2, SH3TC1, SIK1, SIK2, SIK3,
SIKE1, SIX2, SIX4, SKIC8, SLC24A3, SLC25A5, SLC8A1, SLK, SLMAP, SMARCE1, SMG5, SMPD3, SNCA, SNRK, SNX1, SNX6, SOD1, SORBS3, SOX11, SOX12, SOX14, SOX15, SOX17, SOX18, SOX2,
SOX21, SOX30, SOX5, SOX6, SOX7, SOX8, SOX9, SPEG, SPTAN1, SPTB, SPTBN1, SRC, SRMS, SRP9, SRPK1, SRPK2, SSH1, SSH2, SSH3, SSRP1, STAR, STAT1, STAT3, STAT6, STIP1,
STK11, STK16, STK17B, STK24, STK25, STK26, STK3, STK31, STK32A, STK32B, STK32C, STK33, STK35, STK36, STK38, STK38L, STK39, STK4, STK40, STRADA, STRADB, STRAP, STRIP1, STRIP2, STRN,
STRN3, STRN4, STUB1, STX3, STX4, STXBP5L, STYK1, SUGP1, SUMO1, SUMO2, SUMO3, SYAP1, SYNCRIP, TAF5, TAOK1, TAOK2, TAOK3, TBC1D31, TBC1D9B, TBL1X, TBL1XR1, TBL3, TCERG1L, TCF3, TCF7,
TCP1, TEC, TEK, TESK1, TESK2, TEX14, TFAM, TFG, TGFBR1, TGFBR2, TGIF1, TGIF2LX, THOC3, TIE1, TLK1, TLK2, TLN1, TMEM14C, TMEM98, TNIK, TNK2, TNNI1, TNNI2, TNNI3K, TNS2,
TONSL, TOR1A, TOX2, TOX4, TP53RK, TPM1, TPTE, TRAF2, TRAF7, TRIB1, TRIB2, TRIB3, TRIM25, TRIM27, TRIM28, TRIM46, TRIP10, TRPA1, TSC2, TSPAN14, TSPAN15, TSPAN17, TSPAN5, TSSK1B, TSSK2,
TSSK3, TSSK4, TSSK6, TTBK1, TTBK2, TTC28, TTC7A, TTK, TUBA1A, TUBA1B, TUBB, TUBB3, TXK, TXNRD2, TYK2, UBE2D3, UBR2, UBTF, UBTFL6, UHMK1, ULK1, ULK2, ULK3, UNCX, UQCC2,
USP36, USP39, VAMP2, VARS1, VAV3, VAX1, VCP, VPS11, VPS28, VPS35, VPS4B, VRK1, VRK2, VRK3, VSX1, VSX2, WDR11, WDR12, WDR17, WDR18, WDR20, WDR33, WDR45, WDR5, WDR53,
WDR54, WDR5B, WDR70, WEE1, WIPI2, WNK1, WNK2, WNK3, WNK4, WRNIP1, WSB2, YES1, YWHAB, YWHAE, YWHAG, YWHAH, YWHAQ, YWHAZ, ZAP70, ZDHHC17, ZHX2, ZHX3, ZKSCAN2, ZMYND8, ZNF598,
ZSCAN2
